# MAPK8 (mitogen-activated protein kinase 8)

Organism: Homo sapiens
Source: KEA3, PhosphoSitePlus 2021 library
Content: substrates from PhosphoSitePlus

Substrates (82):
AIMP1, APLP2, APP, AR, ARHGAP8, ATF2, ATN1, BCL2, BCL2L1, BCL2L11, BID, BMF, CDC25B, CDC25C, CDK4, CDKN1A, CDT1, CTBP1, CTNNB1, DCP1A, DGCR8, DIABLO, EEF1A2, EIF4ENIF1, ELF4,
EWSR1, FOXO3, FOXO4, GLE1, GNMT, GRB7, HNRNPK, IRF3, IRS1, JUN, JUNB, JUND, KRT8, LAT, LIMD1, MAPK8IP1, MAPT, MARCKS, MCL1, MYC, NCOA3, NEIL1, NFATC1, NFATC4, NFE2,
NLRP3, NR3C1, NR4A1, OSBP2, PKM, PPARG, PXN, RARA, RBM17, RPTOR, RUNX2, RXRA, SARM1, SFN, SIRT1, SIRT6, SND1, SP1, SREBF1, STAT3, STAT6, STK4, STMN2, STMN3, SYT4,
TAB1, TP53, TWIST1, WDR62, YAP1, YWHAB, YWHAZ
